Organism: Caenorhabditis elegans
Source: Alliance of Genome Resources curated wild-type expression

Genes expressed here (27):
- unc-130 (Forkhead box protein unc-130): (Nematoda Life Stage, in situ reporter) PMID:11018016
- lov-1 (Location of vulva defective 1): (Nematoda Life Stage, in situ reporter) PMID:10517638
- arl-13 (ADP-ribosylation factor-like protein 13B): (Nematoda Life Stage, in situ reporter) PMID:15314642
- ins-2 (putative insulin-like peptide beta-type 2): (Nematoda Life Stage, in situ reporter) PMID:11274053
- eat-20 (Abnormal pharyngeal pumping eat-20): (Nematoda Life Stage, immunohistochemistry) PMID:10655217
- eat-4 (Major facilitator superfamily (MFS) profile domain-containing protein;putative vesicular glutamate transporter eat-4): (Nematoda Life Stage, in situ reporter) PMID:33378642
- bbs-8 (Tetratricopeptide repeat protein 8): (Nematoda Life Stage, in situ reporter) PMID:14520415
- mab-21 (Protein male abnormal 21): (Nematoda Life Stage, in situ reporter) PMID:11500979
- osm-5 (Intraflagellar transport protein 88 homolog): (Nematoda Life Stage, in situ reporter) PMID:11290289; (Nematoda Life Stage, immunohistochemistry) PMID:11290289
- arl-6 (ADP-ribosylation factor-like protein 6): (Nematoda Life Stage, in situ reporter) PMID:15314642
- bbs-5 (BBSome complex member bbs-5): (Nematoda Life Stage, in situ reporter) PMID:15137946
- che-2 (WD_REPEATS_REGION domain-containing protein): (Nematoda Life Stage, in situ reporter) PMID:10518500
- mab-23 (DM domain-containing protein mab-23): (Nematoda Life Stage, in situ reporter) PMID:12231628
- sop-3 (Mediator complex subunit 1;Mediator of RNA polymerase II transcription subunit 1.1): (Nematoda Life Stage, in situ reporter) PMID:11171401
- pkd-2 (Polycystin-2): (Nematoda Life Stage, immunohistochemistry) PMID:11553327; (Nematoda Life Stage, in situ reporter) PMID:18261976; 2 more
- mab-20 (Semaphorin-2A): (Nematoda Life Stage, in situ reporter) PMID:10648234
- bbs-1 (BBSome complex member BBS1): (Nematoda Life Stage, in situ reporter) PMID:14520415
- gly-2 (Alpha-1,6-mannosylglycoprotein 6-beta-N-acetylglucosaminyltransferase): (Nematoda Life Stage, in situ reporter) PMID:11937505
- ceh-13 (Homeobox protein ceh-13): (Nematoda Life Stage, in situ reporter) PMID:12812794
- mab-3 (Protein male abnormal 3): (Nematoda Life Stage, in situ reporter) PMID:11003845
- mec-6 (Mechanosensory abnormality protein 6): (Nematoda Life Stage, in situ reporter) PMID:12478294
- bbs-2 (BBSome complex member bbs-2): (Nematoda Life Stage, in situ reporter) PMID:14520415
- dmd-3 (Doublesex- and mab-3-related transcription factor dmd-3): (Nematoda Life Stage, in situ reporter) PMID:18550714
- osm-12 (BBSome complex member bbs-7): (Nematoda Life Stage, in situ reporter) PMID:14520415
- che-13 (Intraflagellar transport protein che-13): (Nematoda Life Stage, in situ reporter) PMID:12651157
- cat-2 (Biopterin-dependent aromatic amino acid hydroxylase family profile domain-containing protein;Tyrosine 3-monooxygenase): (Nematoda Life Stage, in situ reporter) PMID:10572056
- ldb-1 (LIM domain-binding protein 1;LIM interaction domain-containing protein): (Nematoda Life Stage, in situ reporter) PMID:10993673

Structure: R5AL
Post-embryonic cell of pedigree V6L.ppppaaaa, male sensory rays, neuron, striated rootlet.
Identifier: WBbt:0004024
Parent terms: is a R5A; is a post-embryonic cell; part of ray 5 left
